Set: mitotic sister chromatid segregation (GO:0000070)
Species: Caenorhabditis elegans
Database: WormEnrichr library GO Biological Process GeneRIF
Set type: genes linked to the term through PubMed papers that mention both

Genes (12):
scc-3, bmk-1, ran-1, zen-4, wapl-1, hcp-1, top-2, hcp-2, spd-1, cls-1, smc-3, capg-1
